Organism: Homo sapiens
Source: Enrichr library Orphanet Augmented 2021
Set type: genes associated with a disease
Resource: http://www.orphadata.org/

Genes (102):
- PLBD2 (phospholipase B domain containing 2)
- SERPINH1 (serpin family H member 1)
- MRAS (muscle RAS oncogene homolog)
- PIP5K1C (phosphatidylinositol-4-phosphate 5-kinase type 1 gamma)
- FZD2 (frizzled class receptor 2)
- LOXL1 (lysyl oxidase like 1)
- COL6A1 (collagen type VI alpha 1 chain)
- FBLN2 (fibulin 2)
- CRTAP (cartilage associated protein)
- FLNA (filamin A)
- LTBP2 (latent transforming growth factor beta binding protein 2)
- ZBTB47 (zinc finger and BTB domain containing 47)
- PLEKHM2 (pleckstrin homology and RUN domain containing M2)
- ZDHHC8 (zDHHC palmitoyltransferase 8)
- MXRA8 (matrix remodeling associated 8)
- MEGF6 (multiple EGF like domains 6)
- LRP1 (LDL receptor related protein 1)
- GDF6 (growth differentiation factor 6)
- PLOD1 (procollagen-lysine,2-oxoglutarate 5-dioxygenase 1)
- NKX2-6 (NK2 homeobox 6)
- PDGFRB (platelet derived growth factor receptor beta)
- NIBAN2 (niban apoptosis regulator 2)
- MMP2 (matrix metallopeptidase 2)
- RIPOR1 (RHO family interacting cell polarization regulator 1)
- MRC2 (mannose receptor C-type 2)
- TPM2 (tropomyosin 2)
- NCKAP5L (NCK associated protein 5 like)
- VASN (vasorin)
- RUSC2 (RUN and SH3 domain containing 2)
- VAT1 (vesicle amine transport 1)
- P3H1 (prolyl 3-hydroxylase 1)
- PMP22 (peripheral myelin protein 22)
- EMILIN1 (elastin microfibril interfacer 1)
- TRIOBP (TRIO and F-actin binding protein)
- CERCAM (cerebral endothelial cell adhesion molecule)
- OLFML2B (olfactomedin like 2B)
- SORBS3 (sorbin and SH3 domain containing 3)
- TIMP2 (TIMP metallopeptidase inhibitor 2)
- PLOD3 (procollagen-lysine,2-oxoglutarate 5-dioxygenase 3)
- SLC39A13 (solute carrier family 39 member 13)
- COL18A1 (collagen type XVIII alpha 1 chain)
- TTYH3 (tweety family member 3)
- ZCCHC24 (zinc finger CCHC-type containing 24)
- LAMB2 (laminin subunit beta 2)
- RCN3 (reticulocalbin 3)
- FLNC (filamin C)
- CLEC11A (C-type lectin domain containing 11A)
- ARHGEF40 (Rho guanine nucleotide exchange factor 40)
- P3H3 (prolyl 3-hydroxylase 3)
- MFGE8 (milk fat globule EGF and factor V/VIII domain containing)
- TAGLN (transgelin)
- DCHS1 (dachsous cadherin-related 1)
- CD248 (CD248 molecule)
- PDLIM7 (PDZ and LIM domain 7)
- COL6A2 (collagen type VI alpha 2 chain)
- SYDE1 (synapse defective Rho GTPase activating protein 1)
- TGFBI (transforming growth factor beta induced)
- FGFR1 (fibroblast growth factor receptor 1)
- SELENON (selenoprotein N)
- SCARF2 (scavenger receptor class F member 2)
- MYL9 (myosin light chain 9)
- PLD3 (phospholipase D family member 3)
- COLGALT1 (collagen beta(1-O)galactosyltransferase 1)
- ENG (endoglin)
- AEBP1 (AE binding protein 1)
- BMP1 (bone morphogenetic protein 1)
- OLFML3 (olfactomedin like 3)
- NID2 (nidogen 2)
- MMP14 (matrix metallopeptidase 14)
- TSPAN4 (tetraspanin 4)
- ACTN1 (actinin alpha 1)
- EVA1B (eva-1 homolog B)
- LIMS2 (LIM zinc finger domain containing 2)
- ITGA5 (integrin subunit alpha 5)
- RAB3IL1 (RAB3A interacting protein like 1)
- ARHGEF17 (Rho guanine nucleotide exchange factor 17)
- PCOLCE (procollagen C-endopeptidase enhancer)
- HTRA3 (HtrA serine peptidase 3)
- ADGRA2 (adhesion G protein-coupled receptor A2)
- ZNF469 (zinc finger protein 469)
- PLXND1 (plexin D1)
- MARVELD1 (MARVEL domain containing 1)
- ADAMTS10 (ADAM metallopeptidase with thrombospondin type 1 motif 10)
- MRGPRF (MAS related GPR family member F)
- DAB2 (DAB adaptor protein 2)
- HSPB7 (heat shock protein family B (small) member 7)
- SMAD6 (SMAD family member 6)
- HSPG2 (heparan sulfate proteoglycan 2)
- COL5A1 (collagen type V alpha 1 chain)
- FAM20C (FAM20C golgi associated secretory pathway kinase)
- GPSM1 (G protein signaling modulator 1)
- HOMER3 (homer scaffold protein 3)
- SLC12A4 (solute carrier family 12 member 4)
- SSC5D (scavenger receptor cysteine rich family member with 5 domains)
- LOXL2 (lysyl oxidase like 2)
- GAS6 (growth arrest specific 6)
- CSPG4 (chondroitin sulfate proteoglycan 4)
- EFEMP2 (EGF-like fibulin extracellular matrix protein 2)
- NECTIN2 (nectin cell adhesion molecule 2)
- NCOR2 (nuclear receptor corepressor 2)
- COL8A2 (collagen type VIII alpha 2 chain)
- BGN (biglycan)

Set: Truncus arteriosus ORPHA:3384
